Gene set: BL2850 (MED28)
Species: Homo sapiens
Database: Harmonizome dataset NURSA Protein Complexes
Set type: protein complex
Association: protein-protein complex associations by identification of protein in complex recovered using IP-MS
Measurement: protein complex by immuno-precipitation followed by mass spectrometry

Genes (189):
ACTG1, ACTL6A, AHNAK, ANXA2, AP2A1, ARHGEF2, B3GLCT, BCKDHA, BDP1, BEND3, BPTF, BRD9, CBX8, CCNT1, CCT3, CCT4, CCT6A, CCT7, CDC73, CDK19, CDK9, CHD3, CHD4, CLASP2, CLTC,
CLUH, CNOT2, CRNN, CST4, DBT, DDX17, DDX19B, DDX3X, DDX46, DDX52, DIDO1, DLAT, DSP, DUSP9, DYNC1H1, ECT2, EEF1A1, EIF4A2, ELF2, ELF4, ELL2, FLNA, FLNB, FRG1, GATAD2A,
GATAD2B, GBP6, GNL3L, GRB10, GTF3C2, H2AC25, H2BC21, HCFC1, HDAC1, HDAC2, HELLS, HNRNPA1, HNRNPC, HNRNPF, HNRNPK, HNRNPM, HNRNPU, HSPA1L, HSPA5, HSPA8, HSPB1, HSPD1, KDM1A, KIF22, KIF23,
KIF2C, KPNA1, KPNA2, KPNB1, LMNA, MBD2, MBD3, MDC1, MED1, MED10, MED11, MED12, MED13, MED13L, MED14, MED15, MED16, MED17, MED18, MED19, MED20, MED21, MED22, MED23, MED24,
MED25, MED26, MED27, MED29, MED30, MED31, MED4, MED8, MEN1, MGA, MKI67, MRE11, MTA1, MTA2, MTA3, MYH9, NCOR1, NFATC2IP, NOLC1, NONO, NOP10, NOP56, NUMA1, PCBP1, PDHA1,
PDHA2, PDHB, PDHX, PICALM, PKP3, POLDIP3, POLR1A, POLR1B, POLR1C, POLR1E, POLR1F, POLR1G, POLR2A, POLR2B, POLR2E, POLR2H, PPP1R9B, PSME3, PUF60, RACGAP1, RANBP2, RANGAP1, RAVER1, RBBP5, RBBP7,
RCC1, RCL1, RCOR1, RFC1, RIF1, ROCK2, RUVBL1, RUVBL2, SACK1B, SFPQ, SLFN5, SMARCA4, SMARCB1, SMARCC2, SMR3B, SNRPD1, SNU13, SPEN, STRN, TAF10, TAF1L, TAF6, TCOF1, TMPO, TOP2A,
TPR, TTK, TUBA1C, TUBB, TUBB3, UBTF, VEZF1, VPS52, WEE1, WIZ, XRCC6, YWHAZ, ZMYND8, ZNF148
